Organism: Macaca mulatta
Source: Gene Ontology annotations
Aspect: biological process
Evidence codes: IEA electronic annotation; ISS sequence or structural similarity

Genes annotated directly (5):
- IL10 (interleukin 10): involved in, IEA; ISS
- APOA2 (apolipoprotein A2): involved in, IEA
- LILRB1 (leukocyte immunoglobulin like receptor B1): involved in, ISS
- TNF (tumor necrosis factor): involved in, IEA
- APOA1 (apolipoprotein A1): involved in, IEA

Further genes annotated to more specific terms (12):
- ARG1 (arginase 1)
- BST2 (bone marrow stromal cell antigen 2)
- FOXP3 (forkhead box P3)
- HFE (homeostatic iron regulator)
- IFNB1 (interferon beta 1)
- IRAK3 (interleukin 1 receptor associated kinase 3)
- MAMU-F (major histocompatibility complex, class I, F)
- SMAD7 (SMAD family member 7)
- TBX21 (T-box transcription factor 21)
- TGFB1 (transforming growth factor beta 1)
- TGFB2 (transforming growth factor beta 2)
- TGFB3 (transforming growth factor beta 3)

GO term: negative regulation of cytokine production involved in immune response
Any process that stops, prevents, or reduces the frequency, rate, or extent of cytokine production contributing to an immune response.
Identifier: GO:0002719
Synonyms: down-regulation of cytokine production during immune response
Parent terms: is a negative regulation of cytokine production; is a negative regulation of production of molecular mediator of immune response; is a regulation of cytokine production involved in immune response
Regulates: negatively regulates cytokine production involved in immune response
Child terms with annotated genes: negative regulation of T cell cytokine production (7); negative regulation of natural killer cell cytokine production (1); negative regulation of dendritic cell cytokine production (1); negative regulation of macrophage cytokine production (4)
